NFIC (Homo sapiens): relations recorded in curated interaction databases

NFIC interacts with APEX1 (BioGRID) [PMID 28986522]; AR (IntAct/BioGRID) [PMID 33640491]; ARID1A (IntAct/BioGRID) [PMID 35140242]; ARID1B (IntAct/BioGRID) [PMID 35140242]; ARID3A (IntAct/BioGRID) [PMID 35140242]; ARID3B (IntAct/BioGRID) [PMID 35140242]; ARID4B (IntAct/BioGRID) [PMID 35140242]; ATXN1 (IntAct/BioGRID) [PMID 35140242]; ATXN1L (IntAct/BioGRID) [PMID 35140242]; BCL7C (IntAct/BioGRID) [PMID 35140242]; BCOR (IntAct/BioGRID) [PMID 35140242]; BIRC2 (BioGRID) [PMID 33961781]; BMI1 (IntAct/BioGRID) [PMID 34316702]; BRCA1 (IntAct/BioGRID) [PMID 29656893]; BRD4 (BioGRID) [PMID 32416067]; BRMS1L (IntAct/BioGRID) [PMID 35140242]; CAMSAP2 (BioGRID) [PMID 35831314]; CBLC (BioGRID) [PMID 28205554]; CCL8 (IntAct) [PMID 33179750]; CIC (IntAct/BioGRID) [PMID 29844126, 35140242]; COIL (BioGRID) [PMID 34079125]; CREB1 (IntAct/BioGRID) [PMID 25609649]; CREBBP (HPRD) [PMID 10085123]; CSE1L (BioGRID) [PMID 35831314]; CTR9 (IntAct/BioGRID) [PMID 26496610].
NFIC interacts with CUX1 (IntAct/BioGRID) [PMID 35140242]; DACH1 (BioGRID) [PMID 28205554]; DDA1 (BioGRID) [PMID 37689310]; DNAJC3 (BioGRID) [PMID 35831314]; DOT1L (BioGRID) [PMID 35850772]; DPF2 (IntAct/BioGRID) [PMID 35140242]; DPY30 (IntAct/BioGRID) [PMID 35140242]; DTX2 (BioGRID) [PMID 35198878]; E2F6 (IntAct/BioGRID) [PMID 35140242]; EFL1 (BioGRID) [PMID 35831314]; EFTUD2 (BioGRID) [PMID 28515276]; EHMT1 (IntAct/BioGRID) [PMID 35140242]; EHMT2 (IntAct/BioGRID) [PMID 35140242]; ELAVL1 (BioGRID) [PMID 19322201]; ELF2 (BioGRID) [PMID 35140242]; ELK3 (IntAct/BioGRID) [PMID 35140242]; ELOA (BioGRID) [PMID 35831314]; EN1 (IntAct) [PMID 35140242]; EPHA2 (BioGRID) [PMID 28205554]; ERG (IntAct/BioGRID) [PMID 35140242]; ESR2 (BioGRID) [PMID 29509190]; ETV7 (IntAct/BioGRID) [PMID 35140242]; FBRS (IntAct/BioGRID) [PMID 35140242]; FBRSL1 (IntAct/BioGRID) [PMID 35140242]; FBXO7 (BioGRID) [PMID 27503909].
NFIC interacts with FEV (IntAct/BioGRID) [PMID 35140242]; FHL2 (BioGRID) [PMID 33961781]; FMO2 (BioGRID) [PMID 22242598]; FOS (IntAct/BioGRID) [PMID 35140242]; FOXA1 (IntAct/BioGRID) [PMID 25609649]; FOXC1 (IntAct/BioGRID) [PMID 25609649, 35140242]; FOXE1 (IntAct/BioGRID) [PMID 25609649]; FOXI1 (IntAct) [PMID 35140242]; FOXL1 (BioGRID) [PMID 35140242]; FOXP1 (IntAct/BioGRID) [PMID 35140242]; FOXP4 (IntAct/BioGRID) [PMID 35140242]; GATA2 (IntAct/BioGRID) [PMID 35140242]; GATA3 (IntAct/BioGRID) [PMID 35140242]; GLIS1 (BioGRID) [PMID 28205554]; GLIS2 (BioGRID) [PMID 28205554]; GLRX (HPRD) [PMID 9417094]; GPS2 (IntAct/BioGRID) [PMID 35140242]; GSE1 (IntAct/BioGRID) [PMID 35140242]; H3-3A (BioGRID) [PMID 36089195]; H3-3B (BioGRID) [PMID 36089195]; H3C1 (IntAct/BioGRID) [PMID 29568061]; H3C10 (IntAct/BioGRID) [PMID 29568061]; H3C11 (IntAct/BioGRID) [PMID 29568061]; H3C12 (IntAct/BioGRID) [PMID 29568061]; H3C2 (IntAct/BioGRID) [PMID 29568061].
NFIC interacts with H3C3 (IntAct/BioGRID) [PMID 29568061]; H3C4 (IntAct/BioGRID) [PMID 29568061]; H3C6 (IntAct/BioGRID) [PMID 29568061]; H3C7 (IntAct/BioGRID) [PMID 29568061]; H3C8 (IntAct/BioGRID) [PMID 29568061]; H4C1 (BioGRID) [PMID 30804502]; H4C11 (BioGRID) [PMID 30804502]; H4C12 (BioGRID) [PMID 30804502]; H4C13 (BioGRID) [PMID 30804502]; H4C14 (BioGRID) [PMID 30804502]; H4C15 (BioGRID) [PMID 30804502]; H4C16 (BioGRID) [PMID 30804502]; H4C2 (BioGRID) [PMID 30804502]; H4C3 (BioGRID) [PMID 30804502]; H4C4 (BioGRID) [PMID 30804502]; H4C5 (BioGRID) [PMID 30804502]; H4C6 (BioGRID) [PMID 30804502]; H4C8 (BioGRID) [PMID 30804502]; H4C9 (BioGRID) [PMID 30804502]; HIVEP1 (IntAct/BioGRID) [PMID 35140242]; HMG20A (IntAct/BioGRID) [PMID 35140242]; HNRNPK (BioGRID) [PMID 35831314]; HNRNPL (BioGRID) [PMID 28611215]; HOMEZ (IntAct/BioGRID) [PMID 35140242]; HSP90AA1 (BioGRID) [PMID 22939624].
NFIC interacts with HSP90AB1 (IntAct) [PMID 22939624]; KDM2B (IntAct/BioGRID) [PMID 35140242]; KDM6A (IntAct/BioGRID) [PMID 35140242]; KIF14 (BioGRID) [PMID 31586073]; KLF16 (IntAct/BioGRID) [PMID 35140242]; KLF3 (IntAct/BioGRID) [PMID 35140242]; KLF8 (IntAct/BioGRID) [PMID 35140242]; KMT2D (IntAct/BioGRID) [PMID 35140242]; L3MBTL2 (IntAct/BioGRID) [PMID 35140242]; LATS2 (BioGRID) [PMID 28205554]; LHX2 (IntAct/BioGRID) [PMID 35140242]; LHX3 (IntAct/BioGRID) [PMID 35140242]; LHX4 (IntAct/BioGRID) [PMID 35140242]; LLPH (IntAct/BioGRID/HPRD) [PMID 16189514]; LMNA (IntAct/BioGRID) [PMID 29568061, 35831314]; LONP1 (BioGRID) [PMID 35831314]; MAP1LC3B (BioGRID) [PMID 33545068]; MAP2K3 (BioGRID) [PMID 28205554]; MAPK14 (BioGRID) [PMID 28205554]; MC1R (IntAct/BioGRID) [PMID 35140242]; MDC1 (IntAct/BioGRID) [PMID 29656893]; MEN1 (BioGRID) [PMID 35850772]; MGA (IntAct/BioGRID) [PMID 35140242]; MIDEAS (IntAct/BioGRID) [PMID 35140242]; MKI67 (IntAct/BioGRID) [PMID 26949251].
NFIC interacts with MNX1 (IntAct/BioGRID) [PMID 35140242]; MORC4 (IntAct/BioGRID) [PMID 35140242]; MYC (BioGRID) [PMID 28205554, 36424410]; NCBP1 (IntAct/BioGRID) [PMID 26496610]; NCOA3 (IntAct/BioGRID) [PMID 35140242]; NCOR1 (IntAct/BioGRID) [PMID 35140242]; NCOR2 (IntAct/BioGRID) [PMID 35140242]; NFIA (IntAct/BioGRID) [PMID 35140242]; NFIB (IntAct/DIP/BioGRID/HPRD) [PMID 9099724, 25258084, 28514442, 33961781, 35140242]; NFIX (IntAct/BioGRID) [PMID 35140242]; NKX2-1 (BioGRID) [PMID 28192407]; NR2C1 (IntAct/BioGRID) [PMID 35140242]; NR2C2 (IntAct/BioGRID) [PMID 35140242]; NSD3 (BioGRID) [PMID 28205554]; NSUN2 (BioGRID) [PMID 35831314]; NUP35 (BioGRID) [PMID 32344865]; PARN (BioGRID) [PMID 29395067]; PARP1 (IntAct/BioGRID) [PMID 24145797, 35271311]; PAX2 (IntAct/BioGRID) [PMID 35140242]; PAX5 (BioGRID) [PMID 35140242]; PAX6 (IntAct/BioGRID) [PMID 35140242]; PAX7 (IntAct/BioGRID) [PMID 35140242]; PAX8 (IntAct/BioGRID) [PMID 35140242]; PAX9 (IntAct/BioGRID) [PMID 35140242]; PAXIP1 (IntAct/BioGRID) [PMID 35140242].
NFIC interacts with PCGF1 (IntAct/BioGRID) [PMID 35140242]; PKM (IntAct) [PMID 24606918]; PLCB3 (BioGRID) [PMID 35831314]; POGZ (IntAct/BioGRID) [PMID 35140242]; POU2F1 (IntAct/BioGRID) [PMID 35140242]; PRDM1 (IntAct/BioGRID) [PMID 35140242]; PRR12 (IntAct/BioGRID) [PMID 35140242]; RBPJ (IntAct/BioGRID) [PMID 25609649]; RCOR3 (IntAct/BioGRID) [PMID 35140242]; RELA (BioGRID) [PMID 28205554]; RFX1 (BioGRID/HPRD) [PMID 12624117]; RLF (IntAct/BioGRID) [PMID 35140242]; RLIM (IntAct/BioGRID) [PMID 35140242]; RNF40 (BioGRID) [PMID 35831314]; RNMT (BioGRID) [PMID 35831314]; ROCK1 (BioGRID) [PMID 35831314]; RREB1 (IntAct/BioGRID) [PMID 35140242]; RUFY1 (BioGRID) [PMID 35831314]; SAP130 (IntAct/BioGRID) [PMID 35140242]; SATB2 (IntAct/BioGRID) [PMID 35140242]; SEC24A (BioGRID) [PMID 35831314]; SF3B1 (IntAct/BioGRID) [PMID 30021884]; SFN (BioGRID) [PMID 35140242]; SIX4 (IntAct/BioGRID) [PMID 35140242]; SMAD3 (BioGRID) [PMID 22195013].
NFIC interacts with SMARCA2 (IntAct/BioGRID) [PMID 35140242]; SMARCD1 (IntAct/BioGRID) [PMID 35140242]; SMARCD2 (IntAct/BioGRID) [PMID 35140242]; SMURF1 (BioGRID) [PMID 22195013]; SNRNP40 (BioGRID) [PMID 37689310]; SNW1 (IntAct) [PMID 20467437]; SOX10 (IntAct/BioGRID) [PMID 35140242]; SOX15 (IntAct/BioGRID) [PMID 35140242]; SOX17 (IntAct/BioGRID) [PMID 35140242]; SOX2 (IntAct/BioGRID) [PMID 28794006, 35140242]; SOX3 (BioGRID) [PMID 28205554]; SOX5 (IntAct/BioGRID) [PMID 35140242]; SOX6 (IntAct/BioGRID) [PMID 35140242]; SOX9 (IntAct/BioGRID) [PMID 35140242]; SP7 (IntAct/BioGRID) [PMID 35140242]; SSB (BioGRID) [PMID 35831314]; SSBP1 (IntAct/BioGRID) [PMID 35140242]; TBL1X (IntAct/BioGRID) [PMID 35140242]; TBL1XR1 (IntAct/BioGRID) [PMID 35140242]; TBR1 (BioGRID) [PMID 35140242]; TBXT (IntAct/BioGRID) [PMID 35140242]; TCF7L2 (IntAct/BioGRID) [PMID 35140242]; TEAD1 (IntAct/BioGRID) [PMID 35140242]; TEAD2 (BioGRID) [PMID 28205554]; TET2 (IntAct/BioGRID) [PMID 35140242].
NFIC interacts with TFAP4 (IntAct/BioGRID) [PMID 19505873, 35140242]; TFDP1 (IntAct/BioGRID) [PMID 35140242]; TH (IntAct/BioGRID) [PMID 28514442, 32296183, 33961781]; TKTL2 (IntAct/BioGRID/HPRD) [PMID 16189514]; TLE1 (IntAct/BioGRID) [PMID 35140242]; TLE3 (IntAct/BioGRID) [PMID 35140242, 37689310]; TLK2 (IntAct) [PMID 33323470]; TLX1 (IntAct/BioGRID/HPRD) [PMID 10327073, 35140242]; TLX2 (IntAct/BioGRID) [PMID 35140242]; TLX3 (IntAct/BioGRID) [PMID 35140242]; TNFSF18 (IntAct) [PMID 33179750]; TP53BP1 (IntAct/BioGRID) [PMID 29656893]; TPD52L3 (IntAct/BioGRID/HPRD) [PMID 16189514]; TRIM24 (IntAct/BioGRID) [PMID 35140242]; TRIM25 (BioGRID) [PMID 29117863]; TRIM67 (BioGRID) [PMID 36215168]; TRPS1 (IntAct/BioGRID) [PMID 35140242]; VIRMA (BioGRID) [PMID 29507755]; VPS72 (IntAct/BioGRID) [PMID 35140242]; WIZ (IntAct/BioGRID) [PMID 35140242]; YY1 (IntAct/BioGRID) [PMID 35140242]; ZBTB38 (BioGRID) [PMID 29490077]; ZCCHC14 (BioGRID/HPRD) [PMID 16189514]; ZEB2 (IntAct/BioGRID) [PMID 35140242]; ZHX1 (IntAct/BioGRID) [PMID 35140242].
NFIC interacts with ZKSCAN7 (IntAct/BioGRID/HPRD) [PMID 16189514]; ZMYM4 (IntAct/BioGRID) [PMID 35140242]; ZNF148 (IntAct/BioGRID) [PMID 35140242]; ZNF281 (IntAct/BioGRID) [PMID 35140242]; ZNF608 (IntAct/BioGRID) [PMID 35140242]; ZNF609 (IntAct/BioGRID) [PMID 35140242]; ZNF644 (IntAct/BioGRID) [PMID 35140242].